Organism: Homo sapiens
Source: Enrichr library TISSUES Curated 2025
Set type: genes or proteins expressed in a tissue or cell type
Resource: https://tissues.jensenlab.org/Search

Genes (125):
MYL6, SLC7A1, WBP1L, SYNGR2, ATP5F1B, PHGDH, CSE1L, CISD2, CD180, MAPRE1, ESYT1, ATP5F1A, HSPE1, IPO4, ACSL1, HNRNPF, HSD17B12, SYCP2, ALYREF, XPO5, IPO9, EEF1G, XPOT, ARL8B, GNPDA1,
HSPD1, SNRPA, RAB11A, FCRLA, POU2F2, POLR2H, PDIA6, ACTG1, FASN, VAMP7, SLC25A5, RPS5, RPSA, YWHAQ, EMC3, VDAC2, DNAJC19, PCYOX1, MTCH2, STIP1, ANP32A, HCLS1, ADA, GCN1, PABPN1,
STOML2, TOMM22, PSME2, VDAC1, NTMT1, PKM, CCT4, YARS1, NFATC1, RAB1B, U2AF1, CLIC1, EEF1A1, YWHAE, LSM8, RAB21, PRXL2A, SARNP, IMMT, XPO1, LDHA, SLC25A6, PHB1, XPO7, SLC25A4,
PSMD11, POU2F1, TPP2, GNB1, RACK1, LRPPRC, GAPT, NPM3, RBBP4, DNAAF5, FIS1, RPS24, SERBP1, CCT8, TMED9, SLC25A11, CD74, PA2G4, SFXN1, CAPNS1, TNFRSF13C, LAMTOR1, PSMD5, CCT2, KHSRP,
RAB14, ACTL8, MLEC, ULBP1, SF3A3, VPS72, TIMM50, DAD1, PAICS, CANX, FANCI, CYFIP1, H4C15, COA3, SLC3A2, NPM1, YWHAZ, SRSF2, FARSA, TPM3, KPNB1, IRAG2, RAB43, POTEF, EEF1D

Set: B-CELL LYMPHOMA CELL
